Organism: Homo sapiens
Source: Enrichr library huMAP
Set type: proteins that physically interact with the named protein or belong to its complex
Resource: http://proteincomplexes.org/

Genes (14):
TOB2 FHL2 CNOT3 CNOT6L CNOT8 CNOT12 CNOT10 BTG3 CNOT9 TOB1 CNOT11 CNOT6 CNOT7 CNOT2

Gene list: CNOT1
